Organism: Mus musculus
Source: CellMarker 2.0
Tissue: Striatum
Condition: normal

Marker genes (3):
- Drd2 (dopamine receptor D2): experiment (PMID 30811995)
- Gpr6 (G protein-coupled receptor 6): experiment (PMID 30811995)
- Penk (preproenkephalin): experiment (PMID 30811995)

Cell type: Striatopallidal loop cell, Striatum
Papers: Cell-Type-Specific Gene Expression Profiling in Adult Mouse Brain Reveals Normal and Disease-State Signatures. Cell reports 2019 (PMID 30811995)
